# LPL

Organism: Homo sapiens
Source: miEAA, miRTarBase mature

microRNAs (10):
- hsa-let-7b-5p
- hsa-miR-138-5p
- hsa-miR-148b-3p
- hsa-miR-155-5p
- hsa-miR-29a-3p
- hsa-miR-3130-3p
- hsa-miR-4793-3p
- hsa-miR-544a
- hsa-miR-6738-3p
- hsa-miR-767-5p
